forebrain neural tube
Danio rerio, Alliance of Genome Resources curated wild-type expression

Anterior portion of anterior neural rod that gives rise to the forebrain.

Identifier: ZFA:0007041
Parent terms: is a anatomical entity; is a portion of tissue; part of anterior neural tube
Aspect: zebrafish anatomy

Genes expressed here (6):
- dlx2a (distal-less homeobox 2a): (Segmentation:14-19 somites, RNA in situ) PMID:23028350
- slit2 (slit homolog 2 (Drosophila)): (Pharyngula:Prim-5, RNA in situ) PMID:23438515
- fgf8a (fibroblast growth factor 8a): (Segmentation:14-19 somites, RNA in situ) PMID:9609821
- tgif1 (TGFB-induced factor homeobox 1): (Segmentation:10-13 somites, RNA in situ) PMID:17998248; (Segmentation:14-19 somites, RNA in situ) PMID:17998248
- tshz3b (teashirt zinc finger homeobox 3b): (Segmentation:20-25 somites, RNA in situ) PMID:21714061; (Segmentation:14-19 somites, RNA in situ) PMID:21714061
- dbx1a (developing brain homeobox 1a): (Segmentation:14-19 somites, RNA in situ) PMID:7907015
